Organism: Mus musculus
Source: ChIP-Atlas target genes
Method: ChIP-seq peaks within 5 kb of the transcription start site, averaged over public experiments; at most 1,000 genes are listed

Genes ranked by mean peak score (36):
Tcstv3 Cldn34d Brox Aida Oasl1 Kpna1 Abhd6 Or6c213 Csf2ra Lypd11 Il31ra Cdh12 Wwox Asmt Zfp143 Sv2b Trim50 Vmn2r102 Hdx Rab8b Or6a2 Etfa Copz1 Tmem50a Dchs2
Zfp263 Rnf38 Crebzf Fam3b Tmem115 Cyp2c69 Islr Vnn1 Atxn7l1 Fbxl18 Vmn1r2

Factor: Psip1 (PC4 and SFRS1 interacting protein 1)
